# pyrimidine nucleoside transport

Organism: Gallus gallus
Source: Gene Ontology annotations
Aspect: biological process
Evidence codes: IBA biological aspect of ancestor

The directed movement of a pyrimidine nucleoside, a pyrimidine base covalently bonded to a ribose or deoxyribose sugar, into, out of or within a cell, or between cells, by means of some agent such as a transporter or pore.

Genes annotated directly (1):
- SLC28A3 (solute carrier family 28 member 3): involved in, IBA

Further genes annotated to more specific terms (2):
- SLC29A1 (solute carrier family 29 member 1)
- SLC29A3 (solute carrier family 29 member 3)

Identifier: GO:0015864
Parent terms: is a nucleoside transport
Child terms with annotated genes: cytidine transport (2); uridine transmembrane transport (3)
